Organism: Homo sapiens
Source: MSigDB 2026.2.Hs, GO molecular function

Members (7):
GJC2 GJD3 GJA5 GJB2 GJB6 GJA1 GJC1

Set: GOMF_GAP_JUNCTION_CHANNEL_ACTIVITY_INVOLVED_IN_CELL_COMMUNICATION_BY_ELECTRICAL_COUPLING
gap junction channel activity involved in cell communication by electrical coupling
Exact source: GO:1903763
